Organism: Rattus norvegicus
Source: Gene Ontology annotations
Aspect: biological process
Evidence codes: IEP expression pattern

Genes annotated directly (1):
- Epor (erythropoietin receptor): involved in, IEP PMID:18711747

GO term: cellular response to kainic acid
Any process that results in a change in state or activity of a cell (in terms of movement, secretion, enzyme production, gene expression, etc.) as a result of a kainic acid stimulus.
Identifier: GO:1904374
Parent terms: is a cellular response to amino acid stimulus; is a cellular response to nitrogen compound; is a cellular response to oxygen-containing compound; is a response to kainic acid
